Lymphocyte, Kidney
Mus musculus, CellMarker 2.0

Cell Ontology: CL:0000542
Papers: Tripartite Separation of Glomerular Cell Types and Proteomes from Reporter-Free Mice. Journal of the American Society of Nephrology : JASN 2021 (PMID 34074698) | Progressive Cellular Senescence Mediates Renal Dysfunction in Ischemic Nephropathy. Journal of the American Society of Nephrology : JASN 2021 (PMID 34135081) | APOL1 risk variants in individuals of African genetic ancestry drive endothelial cell defects that exacerbate sepsis. Immunity 2021 (PMID 34715018)
Tissue: Kidney
Condition: normal

Marker genes (2):
- Cd79a (CD79A antigen (immunoglobulin-associated alpha)): experiment (PMID 34715018)
- Ptprc (protein tyrosine phosphatase receptor type C): experiment (PMID 34074698, 34135081)
